GO term: negative regulation of Ras protein signal transduction
Species: Xenopus laevis
Database: Gene Ontology annotations
Description: Any process that stops, prevents, or reduces the frequency, rate or extent of Ras protein signal transduction.
Identifier: GO:0046580
Synonyms: down regulation of Ras protein signal transduction; down-regulation of Ras protein signal transduction; downregulation of Ras protein signal transduction
Parent terms: is a regulation of Ras protein signal transduction; is a negative regulation of small GTPase mediated signal transduction
Regulates: negatively regulates Ras protein signal transduction
Aspect: biological process
Evidence codes: IEA electronic annotation

Genes annotated directly: acts upstream of or within, IEA (6):
- rasa2.L (RAS p21 protein activator 2 L homeolog)
- rasa4.S (RAS p21 protein activator 4 S homeolog)
- rasa3.S (RAS p21 protein activator 3 S homeolog)
- rasa4.L (RAS p21 protein activator 4 L homeolog)
- rasal1.L (RAS protein activator like 1 (GAP1 like) L homeolog)
- rasa3.L (RAS p21 protein activator 3 L homeolog)
